GO term: protein maturation
Species: Escherichia coli K-12
Database: Gene Ontology annotations
Description: Any process leading to the attainment of the full functional capacity of a protein.
Identifier: GO:0051604
Parent terms: is a protein metabolic process; part of gene expression
Child terms with annotated genes: protein folding (52); protein lipoylation (3); protein processing (10); protein-tetrapyrrole linkage (3)
Aspect: biological process
Evidence codes: IBA biological aspect of ancestor; IDA direct assay; IEA electronic annotation; IEP expression pattern; IMP mutant phenotype; ISS sequence or structural similarity

Genes annotated directly (22):
- lepB (signal peptidase I): involved in, IEA; IBA
- pflA (pyruvate formate-lyase activating enzyme): acts upstream of or within, IDA PMID:6364987 | involved in, IBA
- hypB (hydrogenase isoenzymes Ni(2(+)) incorporation protein HypB): involved in, IEA
- slyD (FKBP-type peptidyl-prolyl cis-trans isomerase SlyD): involved in, IMP PMID:17426034
- aslB (putative anaerobic sulfatase maturation enzyme AslB): acts upstream of or within, ISS PMID:16766528
- nfuA (iron-sulfur cluster carrier protein NfuA): involved in, IEA
- hybE (hydrogenase 2-specific chaperone): involved in, IMP PMID:15385959
- dmsD (redox enzyme maturation protein DmsD): involved in, IMP PMID:12527378; IBA
- hypF (carbamoyl--): involved in, IMP PMID:8661925; IDA PMID:8756471; IBA
- ydeM (putative anaerobic sulfatase maturation enzyme YdeM): acts upstream of or within, ISS PMID:16766528
- sufA (iron-sulfur cluster insertion protein SufA): involved in, IDA PMID:19366265; IBA
- hypC (hydrogenase maturation factor HypC): involved in, IMP PMID:1482271; IDA PMID:8756471; IBA
- fdhE (formate dehydrogenase formation protein): acts upstream of or within, IMP PMID:3077634 | involved in, IBA
- sppA (protease IV, a signal peptide peptidase): involved in, IEA
- hypA (hydrogenase 3 Ni(2(+)) incorporation protein HypA): involved in, IMP PMID:12081959; IEA; IBA
- hypE (carbamoyl dehydratase HypE): involved in, IMP PMID:1482271; IBA
- hybF (hydrogenase maturation protein HybF): involved in, IMP PMID:12081959; IEA; IBA
- torD (trimethylamine-N-oxide reductase-specific chaperone): acts upstream of or within, IEP PMID:15723832 | involved in, IBA
- erpA (iron-sulfur cluster insertion protein ErpA): acts upstream of or within, IDA PMID:17698959 | involved in, IBA
- skp (periplasmic chaperone Skp): involved in, IDA PMID:9914480
- hybG (hydrogenase maturation factor HybG): involved in, IMP PMID:11292801; IDA PMID:25184670; IBA
- hypD (Fe-(CN)2CO cofactor assembly scaffold protein HypD): involved in, IMP PMID:8756471; IBA

Genes annotated directly: involved in, IBA (6):
acpT, iscA, ycdY, yeiR, yieE, yjiA

Complexes and other annotated entities (1):
- sufA complex: involved in, IDA PMID:19366265

Further genes annotated to more specific terms (63):
ClpB95, ccmC, fkpB, nrdA, hscB, groS, fliT, hdeA, fimC, dnaJ, dsbG, tldD, yadV, ccmF, dsbC, yfcS, hybD, cbpA, htpG, lipA, IF-2, iaaA, dsbB, fkpA, yqiH,
Hsp33, bipA, ppiA, yehC, hscC, cnoX, clpX, panZ, ycbF, ppiB, spy, elyC, fklB, hscA, elfD, ybgP, surA, tig, yhcA, hyaD, sfmC, lipB, ccmE, psd, tldE,
hycI, yraI, yegD, lplA, yidC, grpE, secB, yajL, dnaK, panD, degP, ppiD, groL
